Organism: Drosophila melanogaster
Source: FlyEnrichr library GO Molecular Function 2018
Set type: genes annotated to a Gene Ontology molecular function

Genes (26):
- CG1441 (uncharacterized protein)
- CG8306 (uncharacterized protein)
- P5CS (Delta[1]-pyrroline-5-carboxylate synthase)
- CG8303 (uncharacterized protein)
- Aldh7A1 (Aldehyde dehydrogenase 7 family member A1)
- CG8665 (uncharacterized protein)
- CG17896 (uncharacterized protein)
- CG10096 (uncharacterized protein)
- wat (waterproof)
- CG17560 (uncharacterized protein)
- CG4020 (uncharacterized protein)
- Sgp (Sgroppino)
- Adh (Alcohol dehydrogenase)
- Aldh (Aldehyde dehydrogenase)
- CG4770 (uncharacterized protein)
- FarO (Fatty acyl-CoA reductase in oenocytes)
- CG10097 (uncharacterized protein)
- CG12268 (uncharacterized protein)
- Aldh-III (Aldehyde dehydrogenase type III)
- CG31075 (uncharacterized protein)
- CG30427 (uncharacterized protein)
- CG17562 (uncharacterized protein)
- CG14893 (uncharacterized protein)
- CG5065 (uncharacterized protein)
- Ssadh (Succinic semialdehyde dehydrogenase)
- CG34342 (uncharacterized protein)

Gene list: oxidoreductase activity, acting on the aldehyde or oxo group of donors, NAD or NADP as acceptor (GO:0016620)
